Coffin-Siris syndrome
Caenorhabditis elegans, Alliance of Genome Resources disease annotations

An autosomal dominant intellectual developmental disorder that is characterized by mental retardation associated with coarse facial features, hypertrichosis, sparse scalp hair, and hypoplastic or absent fifth fingernails or toenails.

Identifier: DOID:1925
Synonyms: Coffin Siris/intellectual disability; CSS; dwarfism-onychodysplasia; fifth digit syndrome; short stature-onychodysplasia
Parent terms: is a autosomal dominant intellectual developmental disorder; is a syndrome; is a hypertrichosis; is a Facies; is a Congenital Hand Deformities; is a Micrognathism; is a Multiple Abnormalities
Child terms with annotated genes: Coffin-Siris syndrome 1 (1); Coffin-Siris syndrome 2 (1); Coffin-Siris syndrome 3 (1); Coffin-Siris syndrome 4 (1); Coffin-Siris syndrome 9 (1); Coffin-Siris syndrome 6 (1); Coffin-Siris syndrome 8 (1); Coffin-Siris syndrome 5 (1); Coffin-Siris syndrome 7 (1); Coffin-Siris syndrome 10 (1); Coffin-Siris syndrome 11 (2)
Evidence codes: IEA electronic annotation

Associated genes (6):
- ham-3 (SWI/SNF chromatin-remodeling accessory subunit 1): implicated via orthology, IEA based on Bap60 (Dme)
- let-526 (ARID domain-containing protein): implicated via orthology, IEA based on ARID1B (Hsa), Arid1a (Mmu)
- phf-10 (PHD finger protein 10;PHD-type domain-containing protein): implicated via orthology, IEA based on e(y)3 (Dme)
- sem-2 (Transcription factor sem-2): implicated via orthology, IEA based on sox11a (Dre)
- swsn-1 (SANT domain-containing protein;SWI/SNF complex subunit SMARCC2;SWIRM-assoc_1 domain-containing protein): implicated via orthology, IEA based on mor (Dme)
- swsn-2.2 (SWI/SNF chromatin-remodeling accessory subunit 2): implicated via orthology, IEA based on Bap60 (Dme)

Further genes annotated to more specific terms (5):
dpff-1 snfc-5 swsn-3 swsn-4 swsn-7
